Organism: Pseudomonas aeruginosa PAO1
Source: Gene Ontology annotations
Aspect: molecular function
Evidence codes: IBA biological aspect of ancestor

Genes annotated directly (1):
- PA0655 (2-nonaprenyl-3-methyl-6-methoxy-1,4-benzoquinol hydroxylase): enables, IBA

GO term: 3-demethoxyubiquinone 3-hydroxylase (NADH) activity
Catalysis of the reaction: a 5-methoxy-2-methyl-3-(all-trans-polyprenyl)benzoquinone + NADH + O2 = a 3-demethylubiquinone + NAD+ + H2O.
Identifier: GO:0160224
Synonyms: 5-methoxy-2-methyl-3-(all-trans-polyprenyl)benzoquinone,NADH:oxygen oxidoreductase (5-hydroxylating) activity
Parent terms: is a oxidoreductase activity, acting on paired donors, with incorporation or reduction of molecular oxygen, NAD(P)H as one donor, and incorporation of one atom of oxygen
